Organism: Homo sapiens
Source: miEAA, miRPathDB GO Biological process mature

microRNAs (2):
- hsa-miR-29a-3p
- hsa-miR-744-5p

microRNA set: regulation of Rho protein signal transduction
